GO term: acid sphingomyelin phosphodiesterase activity
Species: Caenorhabditis elegans
Database: Gene Ontology annotations
Description: Catalysis of the reaction: H2O + sphingomyelin = ceramide + choline phosphate + H+ in an acidic environment.
Identifier: GO:0061750
Synonyms: acid sphingomyelinase
Parent terms: is a sphingomyelin phosphodiesterase activity
Aspect: molecular function
Evidence codes: IBA biological aspect of ancestor

Genes annotated directly (3):
- asm-1 (Sphingomyelin phosphodiesterase 1): enables, IBA
- asm-2 (Sphingomyelin phosphodiesterase 2): enables, IBA
- asm-3 (Putative sphingomyelin phosphodiesterase asm-3;Sphingomyelin phosphodiesterase): enables, IBA
